protein complex scaffold activity
Canis lupus familiaris, Gene Ontology annotations

A structural molecule activity of a protein-containing complex component that serves to hold the complex together. Protein complex scaffolds are integral members of complexes.

Identifier: GO:0140378
Synonyms: protein-complex scaffolding activity; protein-containing complex scaffold activity
Parent terms: is a structural molecule activity
Child terms with annotated genes: MAP kinase scaffold activity (10); ubiquitin ligase complex scaffold activity (10)
Aspect: molecular function
Evidence codes: IEA electronic annotation

Genes annotated directly (1):
- CCDC6 (coiled-coil domain containing 6): enables, IEA

Further genes annotated to more specific terms (20):
MAPK8IP1, AKAP13, LOC119868778, MAPK8IP3, CUL9, SPAG9, A0A8I3PKY7, SKP1, CUL5, CUL7, MAPK8IP2, MAP2K1, LOC119868768, IQGAP1, MAP2K2, KSR1, KSR2, CUL4A, DDB1, CUL1
